Organism: Homo sapiens
Source: GenCC gene-disease validity submissions

Genes (1):
- SERPINE1 (serpin family E member 1): limited (autosomal recessive, Ambry Genetics); definitive (autosomal recessive, ClinGen) PMID:1435917 PMID:9207454; strong (autosomal recessive, Labcorp Genetics (formerly Invitae)) PMID:1435917 PMID:9207454; supportive (autosomal recessive, Orphanet) PMID:9207454; 1 more

Disease: congenital plasminogen activator inhibitor type 1 deficiency
Identifier: MONDO:0013227
